Gene set: Abnormal Contextual Conditioning Behavior (MP:0001469)
Species: Mus musculus
Database: Enrichr library KOMP2 Mouse Phenotypes 2022
Set type: genes associated with a phenotype
Resource: https://www.mousephenotype.org/

Genes (9):
Il2ra, Atad2b, Thra, Ptchd1, Aak1, Rab19, Tmprss2, Ppp4c, Nab2
